# heterochromatin formation

Organism: Xenopus tropicalis
Source: Gene Ontology annotations
Aspect: biological process
Evidence codes: IBA biological aspect of ancestor; ISS sequence or structural similarity

An epigenetic gene silencing mechanism in which chromatin is compacted into heterochromatin, resulting in a chromatin conformation refractory to transcription. This process starts with heterochromatin nucleation, its spreading, and ends with heterochromatin boundary formation.

Genes annotated directly (2):
- spty2d1 (SPT2 chromatin protein domain containing 1): acts upstream of or within, ISS
- suv39h2 (suppressor of variegation 3-9 homolog 2): acts upstream of or within, ISS

Genes annotated directly: involved in, IBA (48):
bahd1 bap1 cbx1 cbx3 eed ezh1 ezh2 h2ac12 h2ac13 h2ac16 h2ac17 h2ac21 h2ac7 h2ax h2ax.2 h2az1 h3c13 hdac1 hdac2 hdac8 lmna lmnb1 lmnb2 lmnb3 LOC100485548
LOC100485854 LOC100486672 LOC100487632 LOC100488074 LOC100488903 LOC100491383 LOC100492975 LOC100496089 LOC100496244 LOC101731006 LOC101733262 LOC101734900 LOC116407737 LOC116411533 macroh2a1 macroh2a2 pole3 rsf1 smarca2 smarca4 smarcad1 TGas081o10.1 TGas113e22.1

Further genes annotated to more specific terms (21):
- fam172b (family with sequence similarity 172 member B)
- setdb1 (SET domain bifurcated 1)
- mbd2 (methyl-CpG binding domain protein 2)
- bend3 (BEN domain containing 3)
- atrx (ATRX chromatin remodeler)
- arb2a (ARB2 cotranscriptional regulator A)
- znfx1 (zinc finger NFX1-type containing 1)
- znfx1.2 (zinc finger, NFX1-type containing 1, gene 2)
- piwil2 (piwi-like RNA-mediated gene silencing 2)
- sirt1 (sirtuin 1)
- mphosph8 (M-phase phosphoprotein 8)
- trip12 (thyroid hormone receptor interactor 12)
- sirt2 (sirtuin 2)
- rrp8 (ribosomal RNA processing 8)
- hells (helicase, lymphoid specific)
- mbd3 (methyl-CpG binding domain protein 3)
- nrde2 (NRDE-2, necessary for RNA interference, domain containing)
- ankfy1 (ankyrin repeat and FYVE domain containing 1)
- dot1l (DOT1-like histone H3K79 methyltransferase)
- tdrd5 (tudor domain containing 5)
- hat1 (histone acetyltransferase 1)

Identifier: GO:0031507
Synonyms: chromatin silencing; chromatin-mediated silencing; establishment of heterochromatin architecture; heterochromatin assembly
Parent terms: is a cellular component assembly; is a negative regulation of gene expression, epigenetic; is a heterochromatin organization
Child terms with annotated genes: regulatory ncRNA-mediated heterochromatin formation (7); heterochromatin boundary formation (1); facultative heterochromatin formation (3); constitutive heterochromatin formation (13)
